Organism: Homo sapiens
Source: DisGeNET, all sources
Class: Disease or Syndrome

Score 0.3 or more (1):
ALAD

Score 0.1 to 0.3 (4):
- HMBS (hydroxymethylbilane synthase)
- CPOX (coproporphyrinogen oxidase)
- FECH (ferrochelatase)
- UROD (uroporphyrinogen decarboxylase)

Score below 0.1, mostly text-mined (2):
- CYP2B6 (cytochrome P450 family 2 subfamily B member 6)
- PPOX (protoporphyrinogen oxidase)

Disease: Porphyrias, Hepatic
UMLS: C0162533
